Organism: Homo sapiens
Source: Harmonizome dataset WikiPathways Pathways 2024
Set type: pathway
Association: protein-pathway associations from curated pathways
Measurement: association by literature curation

Genes (69):
SEC24D, MTOR, PRKAB2, SCARB1, FGF21, CYP51A1, SAR1B, MVD, GSK3A, PRKAG3, INSIG1, SEC24B, MBTPS2, FDPS, PPARGC1B, YY1, SREBF2, SCD, FDFT1, INSIG2, HMGCR, CREB1, LPIN1, PRKACA, LPL,
SIRT1, ACACA, LDLR, PIK3CA, PRKAA1, LSS, NR1H2, ACLY, CDK8, SEC13, SEC23A, NFYA, SEC24C, SEC24A, PRKAG2, HMGCS1, PRKAA2, IDI1, AKT1, SAR1A, ACSS1, KPNB1, SQLE, PRKAG1, RNF139,
SEC23B, SEC31A, SCAP, PPARG, GPAM, SREBF1, SP1, PRKAB1, FASN, CAMP, SEC31B, AMFR, MBTPS1, DBI, ATF6, INS, MDH1, MED15, RBP4

Gene list: Sterol regulatory element binding proteins SREBP signaling
Link: https://www.wikipathways.org/pathways/WP1982.html
